purine nucleoside metabolic process
Rattus norvegicus, Gene Ontology annotations

The chemical reactions and pathways involving one of a family of organic molecules consisting of a purine base covalently bonded to a sugar ribose (a ribonucleoside) or deoxyribose (a deoxyribonucleoside).

Identifier: GO:0042278
Synonyms: purine nucleoside metabolism
Parent terms: is a nucleoside metabolic process; is a purine-containing compound metabolic process
Child terms with annotated genes: purine nucleoside catabolic process (8); purine nucleoside biosynthetic process (8); purine deoxyribonucleoside metabolic process (7); purine ribonucleoside metabolic process (30)
Aspect: biological process
Evidence codes: IBA biological aspect of ancestor; IEA electronic annotation; ISO sequence orthology

Genes annotated directly (3):
- Macrod1 (mono-ADP ribosylhydrolase 1): involved in, IBA; ISO
- Macrod2 (mono-ADP ribosylhydrolase 2): involved in, IBA; IEA; ISO
- Oard1 (O-acyl-ADP-ribose deacylase 1): involved in, ISO

Further genes annotated to more specific terms (34):
Acp3, Ada, Adi1, Adk, Adss1, Ahcy, Ahcyl1, Ak1, Apip, Aprt, Bloc1s6, Dguok, Enoph1, Enpp4, ENSRNOG00000063861, Gda, Gnmt, Hprt1, Mri1, Mtap, Mtrr, Nt5c1a, Nt5c1b, Nt5c2, Nt5c3a,
Nt5e, Nudt1, Pgm2, Pnp, Ptgdr, Ptgdrl1, Urad, Urah, Xdh
